Organism: Mus musculus
Source: Gene Ontology annotations
Aspect: cellular component
Evidence codes: IBA biological aspect of ancestor; IDA direct assay; IEA electronic annotation; IMP mutant phenotype; ISO sequence orthology; ISS sequence or structural similarity

Genes annotated directly (38):
- Plcg2 (phospholipase C, gamma 2): is active in, IBA; IEA; ISO
- Pip5k1a (phosphatidylinositol-4-phosphate 5-kinase, type 1 alpha): located in, IDA (part of fibroblast) PMID:15870270; IEA; ISO
- Psd3 (pleckstrin and Sec7 domain containing 3): is active in, IBA | located in, IDA PMID:23603394; IEA
- Psd (pleckstrin and Sec7 domain containing): is active in, IBA | located in, ISS; IEA; ISO
- Twf1 (twinfilin actin binding protein 1): colocalizes with, IDA PMID:12807912
- Arhgef2 (Rho/Rac guanine nucleotide exchange factor 2): is active in, IBA | located in, ISS; IEA; ISO
- Adam17 (a disintegrin and metallopeptidase domain 17): colocalizes with, IEA; ISO
- Jcad (junctional cadherin 5 associated): is active in, IBA | located in, IEA; ISO
- Sh3yl1 (Sh3 domain YSC-like 1): is active in, IBA | located in, ISO; IEA
- Pdxp (pyridoxal (pyridoxine, vitamin B6) phosphatase): colocalizes with, ISS; IEA; ISO | located in, IEA
- Trpv4 (transient receptor potential cation channel, subfamily V, member 4): located in, ISO; IEA
- Plekho1 (pleckstrin homology domain containing O1): is active in, IBA | located in, IDA PMID:22553210
- C2cd5 (C2 calcium-dependent domain containing 5): located in, ISS; ISO
- Itgb1 (integrin beta 1 (fibronectin receptor beta)): colocalizes with, IEA; ISO | located in, IEA
- Psd2 (pleckstrin and Sec7 domain containing 2): is active in, IBA | located in, IDA PMID:23603394; IEA
- Itga5 (integrin alpha 5 (fibronectin receptor alpha)): colocalizes with, IEA; ISO
- Aif1 (allograft inflammatory factor 1): colocalizes with, ISS; IEA; ISO | located in, IDA PMID:10934045; IEA
- Ptprj (protein tyrosine phosphatase receptor type J): located in, IDA PMID:19268662; IEA
- Pacsin1 (protein kinase C and casein kinase substrate in neurons 1): located in, IDA PMID:20404169; IEA
- Egfr (epidermal growth factor receptor): is active in, IEA; ISO
- Rac1 (Rac family small GTPase 1): located in, IDA PMID:10934045; IEA; ISO
- Src (src proto-oncogene, non-receptor tyrosine kinase): located in, IDA PMID:17623777
- Psd4 (pleckstrin and Sec7 domain containing 4): is active in, IBA | located in, ISS; IEA; ISO
- Rhoa (ras homolog family member A): located in, IDA PMID:9214622
- Appl2 (adaptor protein, phosphotyrosine interaction, PH domain and leucine zipper containing 2): located in, IDA PMID:27219021; IEA
- Fgr (FGR proto-oncogene, Src family tyrosine kinase): colocalizes with, IDA PMID:15561106 | located in, IEA
- Epb41l5: is active in, IBA | located in, IDA PMID:18794329
- Abca7 (ATP-binding cassette, sub-family A member 7): located in, IDA (existence overlaps phagocytosis) PMID:16908670; IEA
- Eps8l2 (EPS8-like 2): is active in, IBA | located in, IEA; ISO
- Diaph1 (diaphanous related formin 1): located in, IDA PMID:9214622; IEA
- Eps8 (EGFR pathway substrate 8): is active in, IBA | located in, IDA PMID:11524436; IEA
- Eps8l1 (EPS8 signaling adaptor L1): is active in, IBA | located in, ISO
- Plcg1 (phospholipase C, gamma 1): is active in, IBA; ISO
- Pla2g4f (phospholipase A2, group IVF): is active in, IBA | located in, IDA (part of fibroblast) PMID:17293613
- Eps8l3 (EPS8-like 3): is active in, IBA
- Akt2 (Akt serine/threonine kinase 2): located in, IMP PMID:21907143
- Aif1l (allograft inflammatory factor 1-like): colocalizes with, IBA | located in, IEA
- Tirap (toll-interleukin 1 receptor (TIR) domain-containing adaptor protein): located in, IDA PMID:16751103

Genes annotated directly: located in, IEA (27):
- Arhgap45 (Rho GTPase activating protein 45)
- Cfl1 (cofilin 1, non-muscle)
- Cib1 (calcium and integrin binding 1)
- Coro1c (coronin, actin binding protein 1C)
- Epha2 (Eph receptor A2)
- Erbb2 (erb-b2 receptor tyrosine kinase 2)
- Ezr (ezrin)
- Fap (fibroblast activation protein)
- Fermt1 (fermitin family member 1)
- Fgd2 (FYVE, RhoGEF and PH domain containing 2)
- Fgd5 (FYVE, RhoGEF and PH domain containing 5)
- Ksr1 (kinase suppressor of ras 1)
- Lcp1 (lymphocyte cytosolic protein 1)
- Mtmr6 (myotubularin related protein 6)
- Mtmr9 (myotubularin related protein 9)
- Pacsin2 (protein kinase C and casein kinase substrate in neurons 2)
- Pak1 (p21 (RAC1) activated kinase 1)
- Pde9a (phosphodiesterase 9A)
- Pip5k1c (phosphatidylinositol-4-phosphate 5-kinase, type 1 gamma)
- Rasgrp2 (RAS, guanyl releasing protein 2)
- Sh2d3c (SH2 domain containing 3C)
- Spry2 (sprouty RTK signaling antagonist 2)
- Spry4 (sprouty RTK signaling antagonist 4)
- Tesc (tescalcin)
- Tescl (tescalcin-like)
- Them4 (thioesterase superfamily member 4)
- Tln1 (talin 1)

Genes annotated directly: located in, ISS; IEA; ISO (12):
- Apc (APC, WNT signaling pathway regulator)
- Clasp2 (CLIP associating protein 2)
- Fam107a (family with sequence similarity 107, member A)
- Inpp5k (inositol polyphosphate 5-phosphatase K)
- Macf1 (microtubule-actin crosslinking factor 1)
- Pdpn (podoplanin)
- Ppp1r9b (protein phosphatase 1, regulatory subunit 9B)
- Rigi (RNA sensor RIG-I)
- Sh3bgrl3 (SH3 domain binding glutamic acid-rich protein-like 3)
- Spata13 (spermatogenesis associated 13)
- Synj2 (synaptojanin 2)
- Wwc1 (WW, C2 and coiled-coil domain containing 1)

Genes annotated directly: located in, ISO (12):
Ptprz1, Tpm1, Dlc1, Dnm2, Bmx, Cdc37, Arpc2, Cdkl5, Tiam1, Sntg1, Inpp5j, Map2

Genes annotated directly: located in, IEA; ISO (14):
- Arf4 (ARF GTPase 4)
- Eef1a1 (eukaryotic translation elongation factor 1 alpha 1)
- Hip1r (huntingtin interacting protein 1 related)
- Itgav (integrin alpha V)
- Itgb3 (integrin beta 3)
- Kank1 (KN motif and ankyrin repeat domains 1)
- Kcnn4 (potassium intermediate/small conductance calcium-activated channel, subfamily N, member 4)
- Mtss2 (MTSS I-BAR domain containing 2)
- Myo1c (myosin IC)
- Myo6 (myosin VI)
- Nme1 (NME/NM23 nucleoside diphosphate kinase 1)
- Plek (pleckstrin)
- Plekha1 (pleckstrin homology domain containing A1)
- Rps3 (ribosomal protein S3)

GO term: ruffle membrane
The portion of the plasma membrane surrounding a ruffle.
Identifier: GO:0032587
Parent terms: is a cell projection membrane; is a leading edge membrane; part of ruffle
